# GO0010873 positive regulation of cholesterol esterification

Organism: Mus musculus
Source: miEAA, miRWalk GO mature

microRNAs (8):
- mmu-miR-541-5p
- mmu-miR-15a-5p
- mmu-miR-297a-5p
- mmu-miR-181a-5p
- mmu-miR-9-5p
- mmu-miR-7b-5p
- mmu-miR-124-3p
- mmu-miR-223-3p
